Organism: Homo sapiens
Source: ChEA3 tissue library, retina
Content: genes co-expressed with the factor in samples of this tissue

Co-expressed genes (300):
BMS1, DR1, NOM1, RBBP5, UTP25, PTBP3, TAF5L, RNF168, HEATR1, MTR, GNE, UVSSA, ANAPC1, ACAP2, GPSM2, EIF1AD, AMMECR1L, MOB1A, SUPV3L1, TFAM, UBA6, MTF1, CHRAC1, PNPT1, RP11-465B22.3,
VHL, MRE11, ZBED6, G3BP1, AIRIM, KNOP1, NOL8, TOR1AIP2, UTP20, NUP153, PRKCI, UTP15, PEX13, NOL9, DNAJC21, NUP43, IARS1, DDX52, PRKAR2A, HAUS6, HUS1, PFN1P2, ZSCAN20, LRRFIP1P1, SET,
PDS5A, OTULIN, DIS3, ORC2, BROX, TCP11L1, LARS1, CNTF, SIKE1, DCLRE1C, MTRR, PRXL2C, FBXW2, ZNF121, ENAH, EPRS1, HBS1L, CD46, AHCTF1, DBR1, ZNHIT6, DUSP22, GPBP1L1, DCAF10, PSME4,
COG5, TTF2, PPP1R15B, SBNO1, PPP2R1B, PRPF40A, TBC1D15, QTRT2, TAF1A, TNPO3, CHORDC1, PAXIP1, GAPVD1, EAF1, RPL7L1, MDN1, BAZ1A, RAD18, NCR3LG1, ZBTB2, HNRNPA1P49, ELOA, GPHRA, ZBTB35, GFPT1,
RP11-564D11.3, ICE1, COA7, STRN, CCDC77, NUP205, NUFIP1, SFXN1, SPRTN, TRIP12, CCDC59, TUT7, SENP1, HAUS2, CEP83, MTRF1L, NUP155, RP11-288H12.3, CSDE1, WDR55, B3GALNT2, WDR3, GRPEL2, EMC3-AS1, WDR12,
POLR2D, UTP11, RAD50, TTC13, EIF2S1, ATAD2, BAZ1B, BEND3, ECPAS, DDX31, CDC42SE1, SLC67A2, RP11-624D20.1, FOXN2, GTF2H2C, ARIH2, WEE1, RP11-536L3.4, VSIG10, BCL10, SHQ1, TAF5, TRNT1, DSCC1, PRKDC,
CCNT1, ZNF852, AGO2, NUP98, PIP5K1A, POGLUT1, CLIP1, PTPN12, PKN2, AC129778.2, SETX, RRP15, CHD1, TCEA1P4, CUL2, NAF1, ARID3A, PLAA, TIMM23B, ZCCHC8, RP11-397P13.7, NME6, SDE2, OCLN, RAD54L2,
IL6R, PRIM2, OTUD4, SFMBT1, TOPBP1, CD160, DDX21, SP1, E2F2, ZNF696, CTD-2083E4.5, ZNF621, PPP2R2A, ZDHHC23, SMC5, RPL23AP30, AP1AR, BRIX1, USP24, MPZL1, STK4, MAK16, AUNIP, NCBP1, IFRD1,
SLC37A3, KCNMB3, NSUN2, UGGT1, NBPF20, SLC25A51, XPC, URB2, MYSM1, EIF4B, WDR41, TMEM65, CCDC50, GNL2, CFAP20DC, PARP8, UBR4, NLN, SAMD4A, PUS7, ROBO1, TPP2, CLCC1, EXOSC2, SLC25A37,
OSTCP1, BMS1P2, CD2AP, YTHDF2, UCK2, MDM2, C1orf174, SNAPC1, GPX2, ANKLE2, FOXK1, CLDN18, CCDC142, LARP4B, IGF2R, DGKH, GSTCD, ZC3HAV1L, RP11-214J9.1, MTHFD2, RP11-305E17.4, DDB2, CEP57L1, BMP2K, KCNH3,
VPS4B, NSUN4, BRCA2, KIF5B, MIER1, SPDYE6, PPFIBP1, FANCC, RP11-488L18.4, RPAP3, DDX18, LSG1, CYCSP24, CTA-298G8.2, FAM86B3P, NSMAF, POLR3A, GMEB1, RP11-30L15.4, CDK12, NUP188, ZNF281, RP11-395P16.1, CFAP276, CDC42BPA,
CENPP, IPO11, OSBPL8, SKP2, SATB2, RP5-1065J22.4, GTF3C4, MFN1, RP11-20L24.1, HMGN1P8, BMS1P22, ROCK1, NOL10, EIF2AK3, PRRC2C, HDIP1, MED17, SASS6, TNFRSF10A, TEP1, ETFDH, RP11-384A12.1, C5orf22, FIGNL1, MMS22L

Transcription factor: ETV3 (ETS variant transcription factor 3)
